GO0042157 lipoprotein metabolic process
Homo sapiens, miEAA, miRWalk GO mature

microRNAs (52):
hsa-let-7b-5p, hsa-miR-10b-5p, hsa-miR-124-3p, hsa-miR-128-3p, hsa-miR-130a-3p, hsa-miR-130b-3p, hsa-miR-138-5p, hsa-miR-141-3p, hsa-miR-148b-3p, hsa-miR-149-5p, hsa-miR-155-5p, hsa-miR-183-5p, hsa-miR-185-5p, hsa-miR-18a-3p, hsa-miR-192-5p, hsa-miR-193b-3p, hsa-miR-19a-3p, hsa-miR-19b-3p, hsa-miR-204-5p, hsa-miR-21-5p, hsa-miR-210-3p, hsa-miR-215-5p, hsa-miR-22-3p, hsa-miR-221-3p, hsa-miR-223-3p,
hsa-miR-26a-5p, hsa-miR-26b-3p, hsa-miR-26b-5p, hsa-miR-27a-3p, hsa-miR-29a-3p, hsa-miR-29b-3p, hsa-miR-30a-5p, hsa-miR-324-3p, hsa-miR-324-5p, hsa-miR-335-5p, hsa-miR-33a-5p, hsa-miR-33b-5p, hsa-miR-34a-5p, hsa-miR-375-3p, hsa-miR-484, hsa-miR-519d-3p, hsa-miR-615-3p, hsa-miR-663a, hsa-miR-744-5p, hsa-miR-758-3p, hsa-miR-877-3p, hsa-miR-9-5p, hsa-miR-92a-3p, hsa-miR-92b-3p, hsa-miR-93-5p,
hsa-miR-96-5p, hsa-miR-98-5p
